microRNA set: Tceb3
Species: Mus musculus
Database: miEAA, miRTarBase mature

microRNAs (2):
- mmu-miR-297a-5p
- mmu-miR-17-5p
